Organism: Homo sapiens
Source: CellMarker 2.0
Tissue: Pancreatic islet
Condition: normal

Marker genes (105):
- ZDHHC9 (zDHHC palmitoyltransferase 9): single-cell sequencing (PMID 26691212)
- CTRL (chymotrypsin like): single-cell sequencing (PMID 26691212)
- REG1A (regenerating family member 1 alpha): single-cell sequencing (PMID 26691212)
- AKR1C3 (aldo-keto reductase family 1 member C3): single-cell sequencing (PMID 26691212)
- AKR1C1 (aldo-keto reductase family 1 member C1): single-cell sequencing (PMID 26691212)
- PTGR1 (prostaglandin reductase 1): single-cell sequencing (PMID 26691212)
- GCG (glucagon): experiment (PMID 31221802)
- CLPS (colipase): single-cell sequencing (PMID 26691212)
- PPIF (peptidylprolyl isomerase F): single-cell sequencing (PMID 26691212)
- CELA3A (chymotrypsin like elastase 3A): single-cell sequencing (PMID 26691212)
- PNLIPRP1 (pancreatic lipase related protein 1): single-cell sequencing (PMID 26691212)
- TPD52L1 (TPD52 like 1): single-cell sequencing (PMID 26691212)
- PNLIPRP2 (pancreatic lipase related protein 2 (gene/pseudogene)): single-cell sequencing (PMID 26691212)
- RNASE1 (ribonuclease A family member 1, pancreatic): single-cell sequencing (PMID 26691212)
- GSTA1 (glutathione S-transferase alpha 1): single-cell sequencing (PMID 26691212)
- ECE2 (endothelin converting enzyme 2): single-cell sequencing (PMID 26691212)
- CELA2A (chymotrypsin like elastase 2A): single-cell sequencing (PMID 26691212)
- PRSS3P2 (PRSS3 pseudogene 2): single-cell sequencing (PMID 26691212)
- EFHD2 (EF-hand domain family member D2): single-cell sequencing (PMID 26691212)
- GP2 (glycoprotein 2): single-cell sequencing (PMID 26691212)
- BCAT1 (branched chain amino acid transaminase 1): single-cell sequencing (PMID 26691212)
- AMY2A (amylase alpha 2A): single-cell sequencing (PMID 26691212)
- GNL3 (G protein nucleolar 3): single-cell sequencing (PMID 26691212)
- TPST2 (tyrosylprotein sulfotransferase 2): single-cell sequencing (PMID 26691212)
- CTRB2 (chymotrypsinogen B2): single-cell sequencing (PMID 26691212)
- SLC25A37 (solute carrier family 25 member 37): single-cell sequencing (PMID 26691212)
- HAMP (hepcidin antimicrobial peptide): single-cell sequencing (PMID 26691212)
- AKR7A3 (aldo-keto reductase family 7 member A3): single-cell sequencing (PMID 26691212)
- AADAC (arylacetamide deacetylase): single-cell sequencing (PMID 26691212)
- CBS (cystathionine beta-synthase): single-cell sequencing (PMID 26691212)
- CA12 (carbonic anhydrase 12): single-cell sequencing (PMID 26691212)
- ERP27 (endoplasmic reticulum protein 27): single-cell sequencing (PMID 26691212)
- TMPRSS2 (transmembrane serine protease 2): single-cell sequencing (PMID 26691212)
- LGALS2 (galectin 2): single-cell sequencing (PMID 26691212)
- PRSS2 (serine protease 2): single-cell sequencing (PMID 26691212)
- SPINK1 (serine peptidase inhibitor Kazal type 1): single-cell sequencing (PMID 26691212)
- MGST1 (microsomal glutathione S-transferase 1): single-cell sequencing (PMID 26691212)
- TMEM97 (transmembrane protein 97): single-cell sequencing (PMID 26691212)
- PDIA2 (protein disulfide isomerase family A member 2): single-cell sequencing (PMID 26691212)
- PRSS1 (serine protease 1): single-cell sequencing (PMID 26691212)
- PRSS3 (serine protease 3): single-cell sequencing (PMID 26691212)
- SDC4 (syndecan 4): single-cell sequencing (PMID 26691212)
- CELA3B (chymotrypsin like elastase 3B): single-cell sequencing (PMID 26691212)
- C4B (complement C4B (Chido/Rodgers blood group)): single-cell sequencing (PMID 26691212)
- MUC1 (mucin 1, cell surface associated): single-cell sequencing (PMID 26691212)
- AKR1B10 (aldo-keto reductase family 1 member B10): single-cell sequencing (PMID 26691212)
- RP6-149D17.1: single-cell sequencing (PMID 26691212)
- KCTD14 (potassium channel tetramerization domain containing 14): single-cell sequencing (PMID 26691212)
- UGDH (UDP-glucose 6-dehydrogenase): single-cell sequencing (PMID 26691212)
- CPA1 (carboxypeptidase A1): single-cell sequencing (PMID 26691212)
- AMY2B (amylase alpha 2B): single-cell sequencing (PMID 26691212)
- MAT1A (methionine adenosyltransferase 1A): single-cell sequencing (PMID 26691212)
- NIBAN1 (niban apoptosis regulator 1): reported as FAM129A; single-cell sequencing (PMID 26691212)
- GSTA2 (glutathione S-transferase alpha 2): single-cell sequencing (PMID 26691212)
- NFKBIA (NFKB inhibitor alpha): single-cell sequencing (PMID 26691212)
- CTRC (chymotrypsin C): single-cell sequencing (PMID 26691212)
- PLA2G1B (phospholipase A2 group IB): single-cell sequencing (PMID 26691212)
- GALNT7 (polypeptide N-acetylgalactosaminyltransferase 7): single-cell sequencing (PMID 26691212)
- FGL1 (fibrinogen like 1): single-cell sequencing (PMID 26691212)
- PNLIP (pancreatic lipase): single-cell sequencing (PMID 26691212)
- REG3A (regenerating family member 3 alpha): single-cell sequencing (PMID 26691212)
- AMYP1 (amylase alpha pseudogene 1): single-cell sequencing (PMID 26691212)
- REG1B (regenerating family member 1 beta): single-cell sequencing (PMID 26691212)
- GPT2 (glutamic--pyruvic transaminase 2): single-cell sequencing (PMID 26691212)
- KLK1 (kallikrein 1): single-cell sequencing (PMID 26691212)
- CTRB1 (chymotrypsinogen B1): single-cell sequencing (PMID 26691212)
- DUOX2 (dual oxidase 2): single-cell sequencing (PMID 26691212)
- NUPR1 (nuclear protein 1, transcriptional regulator): single-cell sequencing (PMID 26691212)
- SOD2 (superoxide dismutase 2): experiment (PMID 31221802); single-cell sequencing (PMID 26691212)
- COXFA4L3 (cytochrome c oxidase associated subunit FA4L3): single-cell sequencing (PMID 26691212)
- SERPINA4 (serpin family A member 4): single-cell sequencing (PMID 26691212)
- TIFA (TRAF interacting protein with forkhead associated domain): single-cell sequencing (PMID 26691212)
- CUZD1 (CUB and zona pellucida like domains 1): single-cell sequencing (PMID 26691212)
- AZGP1 (alpha-2-glycoprotein 1, zinc-binding): single-cell sequencing (PMID 26691212)
- PDK4 (pyruvate dehydrogenase kinase 4): experiment (PMID 31221802)
- DPEP1 (dipeptidase 1): single-cell sequencing (PMID 26691212)
- LYZ (lysozyme): single-cell sequencing (PMID 26691212)
- GZMK (granzyme K): experiment (PMID 31221802)
- CPB1 (carboxypeptidase B1): single-cell sequencing (PMID 26691212)
- ALB (albumin): single-cell sequencing (PMID 26691212)
- SLC39A5 (solute carrier family 39 member 5): single-cell sequencing (PMID 26691212)
- ALDOB (aldolase, fructose-bisphosphate B): single-cell sequencing (PMID 26691212)
- AKR1C2 (aldo-keto reductase family 1 member C2): single-cell sequencing (PMID 26691212)
- SST (somatostatin): experiment (PMID 31221802)
- RARRES2 (retinoic acid receptor responder 2): single-cell sequencing (PMID 26691212)
- PLTP (phospholipid transfer protein): single-cell sequencing (PMID 26691212)
- SLC38A5 (solute carrier family 38 member 5): single-cell sequencing (PMID 26691212)
- ANPEP (alanyl aminopeptidase, membrane): single-cell sequencing (PMID 26691212)
- REG3G (regenerating family member 3 gamma): single-cell sequencing (PMID 26691212)
- PSAT1 (phosphoserine aminotransferase 1): single-cell sequencing (PMID 26691212)
- IL32 (interleukin 32): single-cell sequencing (PMID 26691212)
- AQP8 (aquaporin 8): single-cell sequencing (PMID 26691212)
- RP11-520H11.1: single-cell sequencing (PMID 26691212)
- U66061.39: single-cell sequencing (PMID 26691212)
- SERPINI2 (serpin family I member 2): single-cell sequencing (PMID 26691212)
- YBX3 (Y-box binding protein 3): single-cell sequencing (PMID 26691212)
- SLC43A1 (solute carrier family 43 member 1): single-cell sequencing (PMID 26691212)
- DUOXA2 (dual oxidase maturation factor 2): single-cell sequencing (PMID 26691212)
- PPY (pancreatic polypeptide): experiment (PMID 31221802)
- TRIB2 (tribbles pseudokinase 2): single-cell sequencing (PMID 26691212)
- CXCL17 (C-X-C motif chemokine ligand 17): single-cell sequencing (PMID 26691212)
- CPA2 (carboxypeptidase A2): single-cell sequencing (PMID 26691212)
- SGK1 (serum/glucocorticoid regulated kinase 1): single-cell sequencing (PMID 26691212)
- CEL (carboxyl ester lipase): single-cell sequencing (PMID 26691212)
- SYCN (syncollin): single-cell sequencing (PMID 26691212)

Cell type: Acinar cell, Pancreatic islet
Cell Ontology: CL:0000622
Papers: Single-cell transcriptomes reveal characteristic features of human pancreatic islet cell types. EMBO reports 2015 (PMID 26691212) | Navigating the Depths and Avoiding the Shallows of Pancreatic Islet Cell Transcriptomes. Diabetes 2019 (PMID 31221802)
